Organism: Mus musculus
Source: Gene Ontology annotations
Aspect: biological process
Evidence codes: IBA biological aspect of ancestor; IDA direct assay; IEA electronic annotation; IMP mutant phenotype; ISO sequence orthology

Genes annotated directly (5):
- Hormad2 (HORMA domain containing 2): involved in, IBA
- Zfy2 (zinc finger protein 2, Y-linked): acts upstream of or within, IDA PMID:27742779
- Rad1 (RAD1 checkpoint DNA exonuclease): involved in, IEA; ISO
- Trip13 (thyroid hormone receptor interactor 13): involved in, IBA
- Hormad1 (HORMA domain containing 1): acts upstream of or within, IMP (occurs in oocyte) PMID:22530760 | involved in, IMP PMID:21079677; IMP PMID:21478856; IBA

GO term: meiotic recombination checkpoint signaling
A signaling process that contributes to a meiotic recombination checkpoint, that acts during late prophase I (pachytene) and prevents segregation of homologous chromosomes until recombination is completed, ensuring proper distribution of the genetic material to the gametes.
Identifier: GO:0051598
Synonyms: meiotic recombination checkpoint; pachytene checkpoint; signal transduction involved in meiotic recombination checkpoint
Parent terms: is a meiotic cell cycle checkpoint signaling; is a negative regulation of meiotic nuclear division
